Disease: childhood absence epilepsy
Species: Xenopus laevis
Database: Alliance of Genome Resources disease annotations
Description: A childhood electroclinical syndrome that is characterized by brief and frequent absence seizures in children with age of onset between four and ten years.
Identifier: DOID:1825
Synonyms: akinetic petit mal; atonic absence seizure; atypical absence epilepsy; childhood absence epilepsies; minor epilepsies; Minor Epilepsy
Parent terms: is a childhood electroclinical syndrome
Evidence codes: IEA electronic annotation

Associated genes (15):
- cacna1h.L (calcium channel, voltage-dependent, T type, alpha 1H subunit L homeolog): implicated via orthology, IEA based on CACNA1H (Hsa)
- gabrb3.L (gamma-aminobutyric acid (GABA) A receptor, beta 3 L homeolog): implicated via orthology, IEA based on GABRB3 (Hsa)
- slc2a1.S (solute carrier family 2 (facilitated glucose transporter), member 1 S homeolog): implicated via orthology, IEA based on SLC2A1 (Hsa)
- gabra1.S (gamma-aminobutyric acid (GABA) A receptor, alpha 1 S homeolog): implicated via orthology, IEA based on GABRA1 (Hsa)
- lgi4.L (leucine-rich repeat LGI family member 4 L homeolog): implicated via orthology, IEA based on LGI4 (Hsa)
- cacna1h.S (calcium channel, voltage-dependent, T type, alpha 1H subunit S homeolog): implicated via orthology, IEA based on CACNA1H (Hsa)
- gabrg2.L (gamma-aminobutyric acid (GABA) A receptor, gamma 2 L homeolog): implicated via orthology, IEA based on GABRG2 (Hsa)
- gabra1.L (gamma-aminobutyric acid (GABA) A receptor, alpha 1 L homeolog): implicated via orthology, IEA based on GABRA1 (Hsa)
- cacng3.S (calcium channel, voltage-dependent, gamma subunit 3 S homeolog): implicated via orthology, IEA based on CACNG3 (Hsa)
- gabrb3.S (gamma-aminobutyric acid (GABA) A receptor, beta 3 S homeolog): implicated via orthology, IEA based on GABRB3 (Hsa)
- gabrg2.S (gamma-aminobutyric acid (GABA) A receptor, gamma 2 S homeolog): implicated via orthology, IEA based on GABRG2 (Hsa)
- slc2a1.L (solute carrier family 2 (facilitated glucose transporter), member 1 L homeolog): implicated via orthology, IEA based on SLC2A1 (Hsa)
- lgi4.S (leucine-rich repeat LGI family member 4 S homeolog): implicated via orthology, IEA based on LGI4 (Hsa)
- grik1.L (glutamate receptor, ionotropic, kainate 1 L homeolog): implicated via orthology, IEA based on GRIK1 (Hsa)
- cacng3.L (calcium channel, voltage-dependent, gamma subunit 3 L homeolog): implicated via orthology, IEA based on CACNG3 (Hsa)
